Organism: Gallus gallus
Source: Gene Ontology annotations
Aspect: biological process
Evidence codes: IEA electronic annotation

Genes annotated directly (2):
- RGCC (regulator of cell cycle): involved in, IEA
- BVES (blood vessel epicardial substance): involved in, IEA

GO term: positive regulation of extracellular matrix assembly
Any process that activates or increases the frequency, rate or extent of extracellular matrix assembly.
Identifier: GO:1901203
Synonyms: up regulation of extracellular matrix assembly; up-regulation of extracellular matrix assembly; upregulation of extracellular matrix assembly
Parent terms: is a positive regulation of cellular component biogenesis; is a regulation of extracellular matrix assembly; is a positive regulation of extracellular matrix organization
Regulates: positively regulates extracellular matrix assembly
